Organism: Schizosaccharomyces pombe
Source: PomBase single-locus phenotype annotations

Genes whose perturbation gives this phenotype (6):
- rec14 (Ski complex WD repeat subunit Ski8): rec14-120 (unknown, Not assayed or wild type, Other) PMID:9258671
- dbl2 (DNA recombination protein Dbl2): dbl2delta (deletion, Other) PMID:23628481
- cce1 (cruciform cutting endonuclease Cce1): cce1delta (deletion, cell growth assay) PMID:10954073
- tfx1 (translin family protein): tfx1delta (deletion, Other) PMID:18062930
- pst1 (Clr6 I prime and Rpd3L histone deacetylase complex subunit Pst1): pst1-1 (partial_amino_acid_deletion, Not assayed or wild type, cell growth assay) PMID:10022921
- tsn1 (translin): tsn1delta (deletion, Other) PMID:18062930

Phenotype: normal mitotic recombination
A cellular process phenotype in which mitotic recombination is normal (i.e. indistinguishable from wild type).
Identifier: FYPO:0000503
Synonyms: normal mitotic recombination during vegetative growth
Parent terms: is a normal cellular process during vegetative growth
